# Neurobehavioral Manifestations

Organism: Mus musculus
Source: Rat Genome Database disease ontology annotations
Further genes annotated only to more specific terms: 2137
Evidence codes: IEP expression pattern; IMP mutant phenotype; ISO sequence orthology

Signs and symptoms of higher cortical dysfunction caused by organic conditions. These include certain behavioral alterations and impairments of skills involved in the acquisition, processing, and utilization of knowledge or information.

Genes annotated directly (21):
- Agt (angiotensinogen): ISO from CTD PMID:26954031
- Apoe (apolipoprotein E): ISO from CTD PMID:32057829
- Cck (cholecystokinin): ISO from CTD PMID:27565679
- Chrna7 (cholinergic receptor, nicotinic, alpha polypeptide 7): ISO from CTD PMID:19898479
- Epb41 (erythrocyte membrane protein band 4.1): IMP PMID:9822582
- Fkbp5 (FK506 binding protein 5): ISO from CTD PMID:25115650
- Fxn (frataxin): ISO from CTD PMID:26954031
- Magi2 (membrane associated guanylate kinase, WW and PDZ domain containing 2): ISO from CTD PMID:25653350
- Mir9-1 (microRNA 9-1): ISO from CTD PMID:22253472
- Mt3 (metallothionein 3): IMP PMID:19799968
- Ngf (nerve growth factor): ISO from CTD PMID:22666365
- Nmnat1 (nicotinamide nucleotide adenylyltransferase 1): ISO from CTD PMID:27822499
- Nos1 (nitric oxide synthase 1, neuronal): ISO from CTD PMID:25511929
- Npy (neuropeptide Y): ISO from CTD PMID:32956829
- Ntn1 (netrin 1): ISO from CTD PMID:29162556
- Rai1 (retinoic acid induced 1): ISO from CTD PMID:19116176
- Selp (selectin, platelet): ISO from CTD PMID:25451969
- Snca (synuclein, alpha): ISO from CTD PMID:32278788
- Tph2 (tryptophan hydroxylase 2): IEP PMID:26747301
- Ube4b (ubiquitination factor E4B): ISO from CTD PMID:27822499
- Zeb2 (zinc finger E-box binding homeobox 2): treatment, ISO PMID:34334113

Identifier: DOID:9002320
Synonyms: cognitive manifestation; Cognitive Manifestations; Cognitive Symptom; Cognitive Symptoms; Neurobehavioral Manifestation; neurobehavioral signs and symptoms
Parent terms: is a Neurologic Manifestations
Child terms with annotated genes: intellectual disability (1798); communication disorder (499); Confusion (38); Consciousness Disorders (85); Perceptual Disorders (112); Anhedonia (3); Memory Disorders (292); Psychomotor Disorders (103); Lethargy (29); Catatonia (2)
